GO term: 'de novo' CTP biosynthetic process
Species: Gallus gallus
Database: Gene Ontology annotations
Description: The chemical reactions and pathways resulting in the formation of cytidine 5'-triphosphate (CTP) from simpler components.
Identifier: GO:0044210
Synonyms: 'de novo' cytidine 5'-triphosphate biosynthetic process
Parent terms: is a CTP biosynthetic process
Aspect: biological process
Evidence codes: IEA electronic annotation

Genes annotated directly (3):
- UMPS (uridine monophosphate synthetase): involved in, IEA
- CTPS2 (CTP synthase 2): involved in, IEA
- CTPS1 (CTP synthase 1): involved in, IEA
